# metabolism of toluene di-isocyanate

Organism: Homo sapiens
Source: Harmonizome dataset GAD Gene-Disease Associations
Set type: disease
Association: gene-disease associations curated from genetic association studies
Measurement: genetic association by data aggregation from genome-wide association and other genetic association studies

disease cluster belonging to disease group pharmacogenomic (Genetic Association Database)

Genes (10):
- GSTP1 (glutathione S-transferase pi 1)
- GSTM3 (glutathione S-transferase mu 3)
- NAT2 (N-acetyltransferase 2)
- SULT1A1 (sulfotransferase family 1A member 1)
- GSTM1 (glutathione S-transferase mu 1)
- NAT1 (N-acetyltransferase 1)
- MPO (myeloperoxidase)
- CYP1A1 (cytochrome P450 family 1 subfamily A member 1)
- GSTT1 (glutathione S-transferase theta 1)
- GSTA1 (glutathione S-transferase alpha 1)
